GO term: negative regulation of antigen processing and presentation of peptide antigen via MHC class II
Species: Mus musculus
Database: Gene Ontology annotations
Description: Any process that stops, prevents, or reduces the frequency, rate, or extent of antigen processing and presentation of peptide antigen via MHC class II.
Identifier: GO:0002587
Synonyms: down regulation of antigen processing and presentation of peptide antigen via MHC class II; down-regulation of antigen processing and presentation of peptide antigen via MHC class II; downregulation of antigen processing and presentation of peptide antigen via MHC class II; negative regulation of peptide antigen processing and presentation via MHC class II
Parent terms: is a negative regulation of antigen processing and presentation of peptide or polysaccharide antigen via MHC class II; is a negative regulation of antigen processing and presentation of peptide antigen; is a regulation of antigen processing and presentation of peptide antigen via MHC class II
Regulates: negatively regulates antigen processing and presentation of peptide antigen via MHC class II
Aspect: biological process
Evidence codes: IEA electronic annotation; ISO sequence orthology

Genes annotated directly (2):
- H2-Ob (histocompatibility 2, O region beta locus): involved in, IEA; ISO
- H2-Oa (histocompatibility 2, O region alpha locus): involved in, IEA; ISO
